Organism: Nakaseomyces glabratus CBS 138
Source: Gene Ontology annotations
Aspect: biological process
Evidence codes: IEA electronic annotation

Genes annotated directly (1):
- CAGL0A02189g: acts upstream of or within, IEA

GO term: arginyl-tRNA aminoacylation
The process of coupling arginine to arginyl-tRNA, catalyzed by arginyl-tRNA synthetase. The arginyl-tRNA synthetase is a class-I synthetase. The activated amino acid is transferred to the 2'-OH group of an alanine accetping tRNA. The 2'-O-aminoacyl-tRNA will ultimately migrate to the 3' position via transesterification.
Identifier: GO:0006420
Parent terms: is a tRNA aminoacylation for protein translation
